# apical cortex

Organism: Drosophila melanogaster
Source: Gene Ontology annotations
Aspect: cellular component
Evidence codes: HDA high-throughput direct assay; IBA biological aspect of ancestor; IDA direct assay; IEA electronic annotation; NAS non-traceable author statement

The region that lies just beneath the plasma membrane on the apical edge of a cell.

Genes annotated directly (53):
- Abl (Abl tyrosine kinase): located in, IDA PMID:17202187
- Apc2 (Adenomatous polyposis coli 2): located in, IDA PMID:12297098
- aPKC (atypical protein kinase C): located in, NAS PMID:11740559; IDA PMID:18614576; IDA PMID:19374896; IDA PMID:20434988; 1 more
- app (approximated): located in, IDA PMID:18804377
- Arpc2 (Actin-related protein 2/3 complex, subunit 2): located in, HDA PMID:25294944
- brat (brain tumor): located in, IDA PMID:16564014
- CG6398 (uncharacterized protein): located in, HDA PMID:25294944
- cher (cheerio): located in, HDA PMID:25294944
- cindr (CIN85 and CD2AP related): is active in, IDA PMID:18362180
- ck (crinkled): located in, IDA PMID:19270738; IDA PMID:25236597
- conu (conundrum): located in, IDA PMID:23468526
- Crag (Calmodulin-binding protein related to a Rab3 GDP/GTP exchange protein): located in, IDA PMID:18331716; IDA PMID:28228250
- Dap160 (Dynamin associated protein 160): located in, IDA PMID:18614576
- Delta (delta): located in, IDA PMID:15760269; IEA
- dlg1 (discs large 1): is active in, IDA PMID:29378849 | located in, IDA PMID:11117748; IDA PMID:16377571
- Dlish (Dachs ligand with SH3s): located in, IDA PMID:27692068
- dsh (dishevelled): located in, IDA PMID:22645652
- dunk (disrupted underground network): located in, IDA PMID:27226317
- Egfrap (EGFR adaptor protein): is active in, IDA PMID:34411095
- Fim (Fimbrin): located in, HDA PMID:25294944
- Galphai (G protein alpha subunit i): located in, IDA PMID:15937221; IDA PMID:16377571; IDA PMID:17726110
- Gint3 (GDI interacting protein 3): located in, IDA PMID:25369031
- Grasp65 (Grasp65): located in, IDA PMID:29017032
- gukh (GUK-holder): is active in, IDA PMID:29378849
- insc (inscuteable): is active in, IBA | located in, IDA PMID:16377571; IDA PMID:17726110; IDA PMID:8779714; IDA PMID:9267024; 1 more
- jub (Ajuba LIM protein): located in, IDA PMID:21402878
- kibra (kibra): is active in, IDA PMID:37729921
- loco (locomotion defects): located in, IDA PMID:15937221
- Mbs (Myosin binding subunit): colocalizes with, IDA PMID:25092658 | located in, IDA PMID:23128243
- mib1 (mind bomb 1): located in, IDA PMID:15760269
- mira (miranda): located in, IDA PMID:12586070
- mud (mushroom body defect): located in, IDA PMID:17726110
- nuf (nuclear fallout): located in, IDA PMID:24172131
- par-6 (par-6): located in, NAS PMID:11740559; IDA PMID:16377571
- Patj (patj): located in, NAS PMID:11740559
- pins (partner of inscuteable): located in, IDA PMID:15937221; IDA PMID:16377571; IDA PMID:17726110; IDA PMID:28712722
- PIP82 (PIP82): located in, IDA (part of photoreceptor cell maintenance) PMID:32579558
- Pkn (Protein kinase N): located in, IDA PMID:28712722
- pros (prospero): located in, IDA PMID:9267024
- raskol (raskol): located in, HDA PMID:25294944
- Rho1 (Rho1): located in, IDA PMID:17021037
- RhoGEF2 (Rho guanine nucleotide exchange factor 2): located in, IDA PMID:15699213; IDA PMID:17021037
- RhoGEF64C (Rho guanine nucleotide exchange factor at 64C): located in, IDA PMID:17021037
- Rok (Rho kinase): colocalizes with, IDA PMID:25092658
- sano (serrano): located in, IDA PMID:19956736
- scrib (scribble): is active in, IDA PMID:29378849
- sdt (stardust): located in, IDA PMID:11740559
- Ser (Serrate): located in, IDA PMID:15760269; IEA
- Spn (Spinophilin): located in, HDA PMID:25294944
- sqh (spaghetti squash): located in, IDA PMID:27226317
- stau (staufen): located in, IDA PMID:9267024
- Traf4 (TNF-receptor-associated factor 4): located in, IDA PMID:17139248
- zip (zipper): colocalizes with, IDA PMID:25092658

Further genes annotated to more specific terms (4):
hpo, Mer, sav, wts

Identifier: GO:0045179
Parent terms: is a cell cortex region
Child terms with annotated genes: apicomedial cortex (8); raps-insc complex (2)
